Organism: Mus musculus
Source: Rat Genome Database disease ontology annotations
Evidence codes: IAGP association of genotype and phenotype; ISO sequence orthology

Genes annotated directly (1):
- Plekhm1 (pleckstrin homology and RUN domain containing M1): IAGP from MouseDO; ISO from CTD; ISO from OMIM; 1 more

Disease: autosomal recessive osteopetrosis 6
An osteopetrosis characterized by autosomal recessive inheritance of that has material basis in mutation in the PLEKHM1 gene on chromosome 17q21.31.
Identifier: DOID:0110945
Synonyms: OPTB6; Osteopetrosis, Autosomal Recessive, Intermediate Form
Parent terms: is a autosomal recessive disease; is a osteopetrosis
